GLRL
Caenorhabditis elegans, Alliance of Genome Resources curated wild-type expression

Set of six cells that form a thin cylindrical sheet between pharynx and ring neuropile; no chemical synapses, but gap junctions with muscle arms and RME motor neurons

Identifier: WBbt:0004784
Parent terms: is a GLR

Genes expressed here (14):
- let-2 (Collagen alpha-2(IV) chain): (Nematoda Life Stage, immunohistochemistry) PMID:9166416
- gly-18 (GLYcosylation related): (Nematoda Life Stage, in situ reporter) PMID:11744632
- egl-6 (G-protein coupled receptors family 1 profile domain-containing protein): (Nematoda Life Stage, in situ reporter) PMID:18806786
- unc-46 (Lysosome-associated membrane glycoprotein 5): (Nematoda Life Stage, in situ reporter) PMID:27740909
- fbl-1 (Fibulin-1): (Nematoda Life Stage, in situ reporter) PMID:16120639
- snf-11 (Transporter): (Nematoda Life Stage, in situ reporter) PMID:27740909
- ncam-1 (NCAM (neural cell adhesion molecule) homolog): (Nematoda Life Stage, in situ reporter) PMID:19341471
- lgc-55 (Ligand-Gated ion Channel): (Nematoda Life Stage, in situ reporter) PMID:19574391
- mig-6 (Papilin): (Nematoda Life Stage, expression assay) PMID:19297413
- inx-22 (Innexin): (Nematoda Life Stage, in situ reporter) PMID:19621339
- dig-1 (Mesocentin): (Nematoda Life Stage, in situ reporter) PMID:16887823
- nep-2 (Neprilysin-2): (Nematoda Life Stage, in situ reporter) PMID:20929849
- rrc-1 (GTPase-activating protein rrc-1): (Nematoda Life Stage, in situ reporter) PMID:17434147
- emb-9 (Collagen alpha-1(IV) chain): (Nematoda Life Stage, immunohistochemistry) PMID:9166416
